Structure: anterior-posterior compartment boundary of the female genital disc
Species: Drosophila melanogaster
Database: Alliance of Genome Resources curated wild-type expression
Description: A compartment boundary that divides the female genital disc into anterior and posterior compartments.
Identifier: FBbt:00046046
Parent terms: is a anterior-posterior compartment boundary of the genital disc; part of female genital disc

Genes expressed here (1):
- puc (puckered): (wandering third instar larval stage, in situ reporter) PMID:20209437
